# Chronic axonal neuropathy

Organism: Homo sapiens
Source: Human Phenotype Ontology gene annotations

An abnormality characterized by chronic impairment of the normal functioning of the axons.

Genes with this phenotype in their diseases (7):
- SPTLC1 (serine palmitoyltransferase long chain base subunit 1): neuropathy, hereditary sensory and autonomic, type 1A (OMIM:162400)
- COG8 (component of oligomeric golgi complex 8): COG8-CDG (ORPHA:95428, frequent); COG8-congenital disorder of glycosylation (OMIM:611182, 1/1)
- GDAP1 (ganglioside induced differentiation associated protein 1): Charcot-Marie-Tooth disease type 4A (ORPHA:99948, frequent); Autosomal recessive Charcot-Marie-Tooth disease with hoarseness (ORPHA:101097, very frequent)
- SETX (senataxin): spinocerebellar ataxia, autosomal recessive, with axonal neuropathy 2 (OMIM:606002)
- SYNE1 (spectrin repeat containing nuclear envelope protein 1): Autosomal recessive ataxia, Beauce type (ORPHA:88644, occasional)
- KCNJ10 (potassium inwardly rectifying channel subfamily J member 10): EAST syndrome (OMIM:612780)
- HSPB1 (heat shock protein family B (small) member 1): Charcot-Marie-Tooth disease axonal type 2F (OMIM:606595)

Identifier: HP:0007267
Synonyms: Chronic sural axonal neuropathy
Parent terms: is a Peripheral axonal neuropathy
